CLCN1 (Homo sapiens): relations recorded in curated interaction databases

CLCN1 interacts with AHSA1 (BioGRID) [PMID 27580824]; APPBP2 (IntAct/BioGRID) [PMID 25416956, 32296183]; CIDEB (IntAct/BioGRID) [PMID 32296183]; CRBN (BioGRID) [PMID 26021757, 30458989]; CUL4A (BioGRID) [PMID 26021757]; CUL4B (BioGRID) [PMID 26021757]; DDB1 (BioGRID) [PMID 26021757]; FAM9B (IntAct/BioGRID) [PMID 25416956]; FKBP8 (BioGRID) [PMID 27580824]; KIF23 (BioGRID) [PMID 31586073]; PRDM5 (IntAct/BioGRID) [PMID 32296183]; SP1 (BIND) [PMID 14657503]; STIP1 (BioGRID) [PMID 27580824].